timolol
Homo sapiens, DSigDB

Evidence: approved drug, ChEMBL activity

Targets (2):
- ADRB1 (adrenoceptor beta 1)
- CYP2D6 (cytochrome P450 family 2 subfamily D member 6 (gene/pseudogene)): Potency 12589.3 nM; Potency 31622.8 nM; AC50 12589.2 nM; AC50 31622.8 nM
